Organism: Homo sapiens
Source: DisGeNET, all sources
Class: Disease or Syndrome

Score 0.1 to 0.3 (3):
- MYH9 (myosin heavy chain 9)
- PAX6 (paired box 6)
- MTAP (methylthioadenosine phosphorylase)

Score below 0.1, mostly text-mined (5):
GALK1, GALT, DMPK, LIM2, BEST1

Disease: Presenile cataract
UMLS: C0154971
